GO term: iron ion export across plasma membrane
Species: Homo sapiens
Database: Gene Ontology annotations
Description: The directed movement of iron ions from inside of a cell, across the plasma membrane and into the extracellular region.
Identifier: GO:1903988
Parent terms: is a iron ion transmembrane transport; is a export across plasma membrane
Aspect: biological process
Evidence codes: IEA electronic annotation; ISS sequence or structural similarity

Genes annotated directly (1):
- SLC40A1 (solute carrier family 40 member 1): involved in, ISS; IEA
